3-methylbutanoyl-CoA dehydrogenase activity
Xenopus tropicalis, Gene Ontology annotations

Catalysis of the reaction: 3-methylbutanoyl-CoA + H+ + oxidized [electron-transfer flavoprotein] = 3-methyl-(2E)-butenoyl-CoA + reduced [electron-transfer flavoprotein].

Identifier: GO:0008470
Synonyms: isovaleryl-CoA dehydrogenase activity
Parent terms: is a short-chain fatty acyl-CoA dehydrogenase activity
Aspect: molecular function
Evidence codes: IBA biological aspect of ancestor; IEA electronic annotation

Genes annotated directly (1):
- ivd (isovaleryl-CoA dehydrogenase): enables, IEA; IBA
